EEF1A1 (Homo sapiens): relations recorded in curated interaction databases (part 2 of 2)

EEF1A1 interacts with PPP4C (BioGRID) [PMID 19156129]; PQBP1 (IntAct/BioGRID/HPRD) [PMID 16169070]; PRKAB2 (IntAct) [PMID 24625528]; PRKAR1A (BioGRID) [PMID 35831314]; PRKCD (HPRD) [PMID 7890750]; PRKCZ (BioGRID) [PMID 29491746]; PRKD2 (BioGRID) [PMID 30652415]; PRKDC (IntAct) [PMID 20808282]; PRKN (IntAct/BioGRID) [PMID 24244333, 25959826, 32929329, 35256949, 35509820]; PRMT1 (BioGRID) [PMID 34728620]; PRMT8 (BioGRID) [PMID 18320585]; PRPF8 (BioGRID) [PMID 35831314]; PRRC2C (BioGRID) [PMID 35831314]; PSG9 (IntAct/BioGRID/HPRD) [PMID 16169070]; PSMA2 (BioGRID) [PMID 19193609]; PSMA3 (BioGRID) [PMID 22079093]; PSMA4 (BioGRID) [PMID 35831314]; PSMA6 (BioGRID) [PMID 22939629]; PSMB4 (BioGRID) [PMID 22939629]; PSMC6 (BioGRID) [PMID 26344197]; PSMD1 (BioGRID) [PMID 26344197]; PSMD11 (IntAct/BioGRID/HPRD) [PMID 16169070]; PSMD13 (BioGRID) [PMID 35831314]; PSMD14 (BioGRID) [PMID 30745168]; PSMD6 (BioGRID) [PMID 35831314].
EEF1A1 interacts with PTPN11 (IntAct) [PMID 17936057]; PTPN14 (IntAct) [PMID 22898364]; PTPN4 (IntAct/BioGRID/HPRD) [PMID 16169070]; PTPRCAP (IntAct/BioGRID/HPRD) [PMID 16169070]; PTPRF (BioGRID) [PMID 25458010]; PUF60 (BioGRID) [PMID 22939629]; PYGB (BioGRID) [PMID 35831314]; RAB1A (BioGRID) [PMID 35831314]; RAB27A (IntAct/BioGRID/HPRD) [PMID 16169070]; RAB2A (BioGRID) [PMID 26344197]; RAB7A (BioGRID) [PMID 22939629]; RAC1 (BioGRID) [PMID 19961560]; RACK1 (BioGRID) [PMID 26344197]; RAD18 (BioGRID) [PMID 27377895]; RAD23A (IntAct/BioGRID) [PMID 16712842, 19013454]; RAD23B (IntAct/BioGRID) [PMID 16712842]; RAD50 (IntAct) [PMID 20808282]; RAD52 (IntAct/BioGRID) [PMID 19338310]; RAF1 (BioGRID) [PMID 17332776, 36244648]; RALGAPB (IntAct) [PMID 24814574]; RAN (BioGRID) [PMID 35831314]; RANBP2 (BioGRID) [PMID 22939629]; RANBP9 (BioGRID) [PMID 22939629]; RAP2A (IntAct/BioGRID) [PMID 18230642, 18624398]; RARA (BioGRID) [PMID 23402259].
EEF1A1 interacts with RASA1 (IntAct) [PMID 17936057]; RB1 (BIND) [PMID 15716956, 15949438]; RBBP8 (IntAct/BioGRID) [PMID 21988832, 31636387]; RBL2 (BIND) [PMID 15525513, 15949438]; RBM3 (BioGRID) [PMID 22939629]; RBM39 (BioGRID) [PMID 28302793]; RBM4 (BioGRID) [PMID 22939629]; RBM45 (IntAct/BioGRID) [PMID 26979993]; RBMX (BioGRID) [PMID 22939629]; RBX1 (BioGRID) [PMID 25423367, 30349055, 35831314]; RC3H1 (BioGRID) [PMID 30209976]; RC3H2 (BioGRID) [PMID 30209976]; RCC2 (BioGRID) [PMID 35831314]; RECQL4 (BioGRID) [PMID 29229926]; RFC5 (IntAct/BioGRID/HPRD) [PMID 16169070]; RGS12 (HPRD) [PMID 17124247]; RHBDD1 (BioGRID) [PMID 26300397]; RHOBTB1 (BIND) [PMID 15949438]; RIN3 (BioGRID) [PMID 32552912]; RIOK1 (BioGRID) [PMID 21081503]; RND1 (BioGRID) [PMID 30797814]; RNF10 (IntAct/BioGRID/HPRD) [PMID 16169070]; RNF113A (BioGRID) [PMID 35819319]; RNF123 (BioGRID) [PMID 29676528]; RNF138 (BioGRID) [PMID 27195665].
EEF1A1 interacts with RNF208 (BioGRID) [PMID 31862882]; RNF31 (BioGRID) [PMID 27545878]; RNF8 (BioGRID) [PMID 35831895]; RPA1 (BioGRID) [PMID 24332808]; RPA2 (IntAct/BioGRID/HPRD) [PMID 16169070, 24332808]; RPA3 (BioGRID) [PMID 24332808]; RPL10A (BioGRID) [PMID 22939629, 26344197]; RPL10L (BioGRID) [PMID 22939629]; RPL11 (BioGRID) [PMID 22939629]; RPL12 (BioGRID) [PMID 22939629, 26344197]; RPL15 (BioGRID) [PMID 22939629]; RPL17 (BioGRID) [PMID 22939629, 26344197]; RPL18 (BioGRID) [PMID 22939629]; RPL18A (BioGRID) [PMID 22939629, 26344197]; RPL21 (BioGRID) [PMID 22939629]; RPL23A (BioGRID) [PMID 22939629]; RPL24 (BioGRID) [PMID 22939629, 26344197]; RPL3 (BioGRID) [PMID 26344197]; RPL30 (BioGRID) [PMID 22939629, 26344197]; RPL31 (BioGRID) [PMID 22939629]; RPL4 (BioGRID) [PMID 22939629, 26344197]; RPL5 (BioGRID) [PMID 22939629, 26344197]; RPL6 (BioGRID) [PMID 22939629]; RPL7 (BioGRID) [PMID 26344197]; RPL7A (BioGRID) [PMID 22939629, 26344197].
EEF1A1 interacts with RPL9 (BioGRID) [PMID 22939629]; RPL9P7 (BioGRID) [PMID 22939629]; RPL9P8 (BioGRID) [PMID 22939629]; RPLP0 (BioGRID) [PMID 26344197]; RPLP0P6 (BioGRID) [PMID 22939629]; RPLP1 (IntAct/BioGRID/HPRD) [PMID 16169070]; RPN1 (IntAct) [PMID 28877994]; RPRD1B (IntAct) [PMID 28877994]; RPS11 (BioGRID) [PMID 22939629, 26344197]; RPS13 (BioGRID) [PMID 22939629, 26344197]; RPS14 (BioGRID) [PMID 22939629, 26344197]; RPS15A (BioGRID) [PMID 22939629]; RPS16 (BioGRID) [PMID 22939629]; RPS19 (BioGRID) [PMID 22939629]; RPS2 (BioGRID) [PMID 22939629, 26344197]; RPS23 (BioGRID) [PMID 22939629, 26344197]; RPS24 (BioGRID) [PMID 22939629]; RPS27 (IntAct/BioGRID) [PMID 28514442]; RPS3A (BioGRID) [PMID 22939629, 26344197]; RPS4X (BioGRID) [PMID 22939629, 26344197]; RPS5 (BioGRID) [PMID 22939629, 26344197]; RPS6 (BioGRID) [PMID 22939629]; RPS6KB2 (BioGRID) [PMID 25324306]; RPS8 (BioGRID) [PMID 22939629, 26344197]; RPSA (IntAct/BioGRID) [PMID 22939629, 26344197, 28877994].
EEF1A1 interacts with RRAS (IntAct/BioGRID) [PMID 18230642, 18624398]; RRBP1 (IntAct/BioGRID) [PMID 28877994, 35831314]; RRP1B (IntAct) [PMID 20926688]; RSPRY1 (IntAct) [PMID 28877994]; RSRC1 (IntAct/BioGRID/HPRD) [PMID 16169070]; RTCB (BioGRID) [PMID 26344197]; RUNX1 (BioGRID) [PMID 28533407]; RUVBL1 (IntAct/BioGRID) [PMID 20808282, 26344197]; RUVBL2 (IntAct/BioGRID) [PMID 20808282, 22939629, 26344197]; SAFB (IntAct) [PMID 28877994]; SAMHD1 (BioGRID) [PMID 25423367]; SARS2 (HPRD) [PMID 15109557]; SART1 (BioGRID) [PMID 22939629]; SDC4 (IntAct) [PMID 28877994]; SDHAF2 (IntAct/BioGRID/HPRD) [PMID 16169070]; SEC13 (IntAct) [PMID 28877994]; SEC23A (IntAct) [PMID 28877994]; SEC23B (IntAct) [PMID 28877994]; SEC24C (IntAct) [PMID 28877994]; SEC61B (HPRD) [PMID 12840015]; SEH1L (IntAct) [PMID 28877994]; SEM1 (BioGRID) [PMID 24515614]; SEMA7A (IntAct) [PMID 28877994]; SENP2 (BioGRID) [PMID 29969578]; SEPHS1 (IntAct) [PMID 28877994].
EEF1A1 interacts with SEPTIN2 (IntAct/BioGRID) [PMID 22939629, 28877994]; SEPTIN7 (IntAct) [PMID 28877994]; SERPINB5 (BioGRID) [PMID 11788595]; SERPINB9 (IntAct/BioGRID/HPRD) [PMID 16169070]; SERPINH1 (IntAct) [PMID 28877994]; SET (IntAct) [PMID 28877994]; SETD1A (IntAct) [PMID 28877994]; SF1 (IntAct) [PMID 28877994]; SF3B2 (BioGRID) [PMID 35831314]; SF3B4 (BioGRID) [PMID 34133714]; SFN (BioGRID/HPRD) [PMID 17361185]; SFPQ (IntAct/BioGRID/HPRD) [PMID 12840015, 28877994, 35831314]; SGF29 (IntAct) [PMID 28877994]; SGTA (IntAct) [PMID 28877994]; SH3GL1 (IntAct) [PMID 28877994]; SH3GLB2 (BioGRID) [PMID 35831314]; SH3KBP1 (IntAct) [PMID 28877994]; SHBG (BIND/BioGRID/HPRD) [PMID 15862967]; SHKBP1 (IntAct) [PMID 28877994]; SIK1 (BioGRID) [PMID 27592030]; SIPA1L3 (IntAct) [PMID 28877994]; SIRT6 (BioGRID) [PMID 24169447]; SLBP (IntAct) [PMID 28877994]; SLC16A11 (IntAct) [PMID 28666119]; SLURP1 (BioGRID) [PMID 33961781].
EEF1A1 interacts with SMAD2 (BIND/IntAct/BioGRID/HPRD) [PMID 15231748]; SMAD4 (BIND/IntAct/BioGRID/HPRD) [PMID 15231748]; SMARCA4 (BIND) [PMID 15780937]; SMC1A (BioGRID) [PMID 31010829]; SMC3 (BioGRID) [PMID 31010829]; SMN1 (IntAct/BioGRID) [PMID 21900206, 28877994]; SMN2 (IntAct/BioGRID) [PMID 21900206, 28877994]; SMTN (IntAct) [PMID 28877994]; SMURF1 (BioGRID) [PMID 23184937]; SNAI1 (BioGRID) [PMID 29331416]; SNCA (IntAct/BioGRID) [PMID 21900206, 36634849]; SNRNP200 (BioGRID) [PMID 35831314]; SNRNP70 (IntAct) [PMID 28877994]; SNRPA (BioGRID) [PMID 22939629]; SNRPD1 (BioGRID) [PMID 22939629]; SNU13 (BioGRID) [PMID 26344197]; SNW1 (IntAct/BioGRID/HPRD) [PMID 12840015, 20467437, 28877994, 35831314]; SNX9 (IntAct) [PMID 28877994]; SORBS1 (IntAct) [PMID 28877994]; SORBS2 (IntAct) [PMID 28877994]; SP1 (BIND) [PMID 11314031, 15674334]; SP3 (BIND) [PMID 11314031]; SPATS2L (BioGRID) [PMID 34133714]; SPHK1 (IntAct) [PMID 20838377]; SPINT1 (IntAct) [PMID 28877994].
EEF1A1 interacts with SPP1 (BioGRID) [PMID 22779921]; SPRTN (BioGRID) [PMID 33567341]; SPTAN1 (IntAct) [PMID 28877994]; SPTBN1 (IntAct) [PMID 28877994]; SQSTM1 (IntAct) [PMID 28877994]; SRC (IntAct) [PMID 28877994]; SRRM1 (BioGRID) [PMID 16159877]; SRRM2 (IntAct/BioGRID) [PMID 16159877, 22939629, 28877994]; SRRT (IntAct) [PMID 28877994]; SRSF11 (BioGRID) [PMID 26344197]; SSB (BioGRID) [PMID 26344197]; SSBP1 (BioGRID) [PMID 22939629]; SSR1 (IntAct/BioGRID/HPRD) [PMID 16169070, 28877994]; STAG2 (BioGRID) [PMID 31010829]; STAT6 (BioGRID) [PMID 21988832, 26344197]; STAU1 (BioGRID) [PMID 23125841, 30948266]; STMN2 (IntAct/BioGRID/HPRD) [PMID 16169070]; STOML2 (IntAct) [PMID 28877994]; STON2 (IntAct) [PMID 28877994]; STRN4 (BioGRID) [PMID 22939629]; SUGT1 (BioGRID) [PMID 26545799]; SULT1E1 (IntAct/BioGRID/HPRD) [PMID 16169070]; SUMO2 (BioGRID) [PMID 19394292]; SUN2 (IntAct) [PMID 22555292]; SUPT16H (BioGRID) [PMID 22939629].
EEF1A1 interacts with SYNCRIP (IntAct) [PMID 20808282]; TAF1 (BIND) [PMID 15899964]; TAF4B (BIND) [PMID 15601843]; TAF9 (IntAct/BioGRID/HPRD) [PMID 16169070]; TARDBP (BioGRID) [PMID 29715546]; TBK1 (BioGRID) [PMID 37506885]; TDRD3 (BioGRID) [PMID 18632687]; TET2 (BioGRID) [PMID 29735542]; TFAP2C (IntAct) [PMID 24835590]; TFCP2 (BioGRID) [PMID 31501420]; TGFB1 (BioGRID) [PMID 27684187]; TGIF1 (IntAct/BioGRID/HPRD) [PMID 16169070]; THRAP3 (BioGRID) [PMID 22939629]; TK1 (IntAct/BioGRID) [PMID 21900206]; TLN1 (BioGRID) [PMID 35831314]; TMEM41B (BioGRID) [PMID 30352685]; TMPRSS3 (IntAct/BioGRID/HPRD) [PMID 16169070]; TMSB4X (IntAct) [PMID 16169070]; TNF (BioGRID) [PMID 27545878]; TNFSF11 (IntAct/BioGRID) [PMID 21900206]; TNIP2 (BioGRID) [PMID 27609421]; TOPORS (BioGRID) [PMID 17803295]; TP53 (BIND/BioGRID) [PMID 15660129, 15674334, 15856012, 15989967, 16009130, 23443559 and 1 more]; TP53BP2 (IntAct/BioGRID/HPRD) [PMID 16169070]; TP63 (BIND/IntAct/BioGRID) [PMID 15856012, 20085233].
EEF1A1 interacts with TP73 (BIND) [PMID 15856012, 15893728]; TPPP (HPRD) [PMID 17027006]; TPT1 (IntAct/HPRD) [PMID 14623968, 27607350]; TRAF3IP1 (IntAct/BioGRID) [PMID 20391533]; TRAF6 (BioGRID) [PMID 27507811]; TRAP1 (BioGRID) [PMID 24113185]; TRDMT1 (IntAct/BioGRID/HPRD) [PMID 16169070]; TRIM25 (IntAct/BioGRID) [PMID 22810585, 26344197]; TRIM26 (BioGRID) [PMID 33869196]; TRIM29 (BioGRID) [PMID 26381412]; TRIM37 (BioGRID) [PMID 33194618]; TRIM6 (BioGRID) [PMID 31992359]; TRIM65 (BioGRID) [PMID 33146694]; TRIM67 (BioGRID) [PMID 36215168]; TRIP4 (BioGRID) [PMID 27684187]; TRMT10C (IntAct) [PMID 18984158]; TSC2 (IntAct/BioGRID) [PMID 21653829]; TSPY1 (IntAct/HPRD) [PMID 18649364]; TSPYL2 (HPRD) [PMID 18649364]; TTLL12 (IntAct/BioGRID) [PMID 28514442, 32296183, 33961781]; TTR (IntAct/BioGRID/HPRD) [PMID 16169070]; TUBA1C (IntAct/BioGRID) [PMID 26496610]; TUBA4A (BioGRID) [PMID 26344197]; TUBB (BioGRID/HPRD) [PMID 12840015, 22939629, 26344197, 35831314]; TUBB4A (HPRD) [PMID 12840015].
EEF1A1 interacts with TUBG1 (BioGRID) [PMID 23443559]; TUBGCP2 (BioGRID) [PMID 23443559]; TXNIP (BioGRID) [PMID 31669268]; TXNL1 (BioGRID) [PMID 19349277]; U2AF2 (BioGRID) [PMID 26641092]; UBA1 (BioGRID) [PMID 35831314]; UBD (BioGRID) [PMID 22569823, 36152057]; UBE2E3 (IntAct) [PMID 19549727]; UBE2M (BioGRID) [PMID 28581483]; UBE3C (BioGRID) [PMID 30503554]; UBL4A (BioGRID) [PMID 23246001]; UBQLN4 (IntAct/BioGRID/HPRD) [PMID 16169070]; UBR5 (BioGRID/HPRD) [PMID 12840015, 26344197, 35831314]; UNK (BioGRID) [PMID 25737280]; UQCRH (BioGRID) [PMID 22939629]; USP11 (BioGRID) [PMID 33567341]; USP15 (BioGRID) [PMID 31952546]; USP18 (BioGRID) [PMID 29285303]; USP40 (BioGRID) [PMID 35605301]; VARS1 (IntAct/BioGRID) [PMID 3169261, 26344197, 28514442, 33961781]; VARS2 (HPRD) [PMID 3169261]; VCAM1 (BioGRID) [PMID 19738201]; VCL (BIND) [PMID 15163412]; VCP (BioGRID) [PMID 35562734, 36300783]; VDAC1 (BioGRID) [PMID 31536960].
EEF1A1 interacts with VHL (BioGRID) [PMID 35205757]; VIRMA (BioGRID) [PMID 29507755]; VPS13A (BioGRID) [PMID 26344197]; WAPL (BioGRID) [PMID 31010829]; WARS1 (BIND/HPRD) [PMID 11829477]; WDR5 (BioGRID) [PMID 33022573]; WEE2-AS1 (BioGRID) [PMID 36123327]; WTAP (IntAct/BioGRID) [PMID 29507755]; XPO5 (BioGRID/HPRD) [PMID 12426393]; XRN2 (BIND/BioGRID) [PMID 15231747]; YAF2 (BioGRID) [PMID 27684187]; YAP1 (BioGRID) [PMID 25796446, 31501420]; YARS1 (BioGRID) [PMID 26344197]; YBX1 (IntAct/BioGRID) [PMID 22939629, 25497084]; YJU2B (IntAct/BioGRID/HPRD) [PMID 16169070]; YWHAG (IntAct/BioGRID/HPRD) [PMID 15324660, 36931259]; YWHAH (IntAct/BioGRID) [PMID 36931259]; YWHAQ (BioGRID) [PMID 20618440]; YWHAZ (IntAct) [PMID 15161933, 20618440]; ZBTB16 (IntAct/BioGRID/HPRD) [PMID 16828757]; ZBTB17 (BIND) [PMID 15856024, 16142238]; ZBTB7A (BioGRID) [PMID 19471103]; ZC3H18 (BioGRID) [PMID 29298432]; ZCCHC10 (IntAct/BioGRID/HPRD) [PMID 16169070]; ZDHHC17 (IntAct/BioGRID) [PMID 24705354].
EEF1A1 interacts with ZNF16 (IntAct) [PMID 21874239]; ZNF24 (IntAct/BioGRID/HPRD) [PMID 16169070]; ZPR1 (IntAct/BioGRID/HPRD) [PMID 9852145, 26344197, 28514442, 33961781]; ZRANB1 (BioGRID) [PMID 35944360].
EEF1A1 is in a complex with ABCF2 (CORUM) [PMID 12840015]; ACTA2 (CORUM) [PMID 12777385]; ACTG2 (CORUM) [PMID 12777385]; BRIX1 (CORUM) [PMID 12777385]; CDC5L (CORUM) [PMID 12840015]; DDB1 (CORUM) [PMID 12840015]; DDX21 (CORUM) [PMID 12777385]; DDX23 (CORUM) [PMID 12840015]; DHX9 (CORUM) [PMID 12777385]; EBNA1BP2 (CORUM) [PMID 12777385]; EEF1G (CORUM) [PMID 12840015]; EEF2 (CORUM) [PMID 12777385]; EFTUD2 (CORUM) [PMID 12840015]; FBL (CORUM) [PMID 12777385]; GNL3 (CORUM) [PMID 12777385]; H1-10 (CORUM) [PMID 12777385]; H1-3 (CORUM) [PMID 12777385]; H2BC14 (CORUM) [PMID 12777385]; HNRNPA1 (CORUM) [PMID 12777385]; HNRNPM (CORUM) [PMID 12777385]; HNRNPU (CORUM) [PMID 12777385, 12840015]; HSPA5 (CORUM) [PMID 12840015]; IGF2BP1 (CORUM) [PMID 12777385]; ILF2 (CORUM) [PMID 12777385]; ILF3 (CORUM) [PMID 12777385].
EEF1A1 is in a complex with LUC7L2 (CORUM) [PMID 12777385]; LYAR (CORUM) [PMID 12777385]; MATR3 (CORUM) [PMID 12840015]; MSH2 (CORUM) [PMID 12840015]; MYBBP1A (CORUM) [PMID 12777385]; NAP1L1 (CORUM) [PMID 12777385]; NCL (CORUM) [PMID 12777385]; NOLC1 (CORUM) [PMID 12777385]; NOP56 (CORUM) [PMID 12777385]; NOP58 (CORUM) [PMID 12777385]; NPM1 (CORUM) [PMID 12777385]; PFKL (CORUM) [PMID 12840015]; PRPF8 (CORUM) [PMID 12840015]; PWP1 (CORUM) [PMID 12777385]; RBM28 (CORUM) [PMID 12777385]; RPL10 (CORUM) [PMID 12777385]; RPL10A (CORUM) [PMID 12777385]; RPL11 (CORUM) [PMID 12777385]; RPL12 (CORUM) [PMID 12777385]; RPL13 (CORUM) [PMID 12777385]; RPL13A (CORUM) [PMID 12777385]; RPL14 (CORUM) [PMID 12777385]; RPL15 (CORUM) [PMID 12777385]; RPL17 (CORUM) [PMID 12777385]; RPL18 (CORUM) [PMID 12777385].
EEF1A1 is in a complex with RPL18A (CORUM) [PMID 12777385]; RPL19 (CORUM) [PMID 12777385]; RPL21 (CORUM) [PMID 12777385]; RPL22 (CORUM) [PMID 12777385]; RPL23 (CORUM) [PMID 12777385]; RPL23A (CORUM) [PMID 12777385]; RPL24 (CORUM) [PMID 12777385]; RPL26 (CORUM) [PMID 12777385]; RPL27 (CORUM) [PMID 12777385]; RPL27A (CORUM) [PMID 12777385]; RPL28 (CORUM) [PMID 12777385]; RPL29 (CORUM) [PMID 12777385]; RPL3 (CORUM) [PMID 12777385]; RPL30 (CORUM) [PMID 12777385]; RPL31 (CORUM) [PMID 12777385]; RPL32 (CORUM) [PMID 12777385]; RPL35 (CORUM) [PMID 12777385]; RPL35A (CORUM) [PMID 12777385]; RPL36 (CORUM) [PMID 12777385]; RPL36A (CORUM) [PMID 12777385]; RPL37A (CORUM) [PMID 12777385]; RPL39 (CORUM) [PMID 12777385]; RPL4 (CORUM) [PMID 12777385]; RPL5 (CORUM) [PMID 12777385]; RPL6 (CORUM) [PMID 12777385].
EEF1A1 is in a complex with RPL7 (CORUM) [PMID 12777385]; RPL7A (CORUM) [PMID 12777385]; RPL8 (CORUM) [PMID 12777385]; RPL9 (CORUM) [PMID 12777385]; RPL9P7 (CORUM) [PMID 12777385]; RPL9P8 (CORUM) [PMID 12777385]; RPLP0 (CORUM) [PMID 12777385]; RPLP1 (CORUM) [PMID 12777385]; RPLP2 (CORUM) [PMID 12777385]; RPS11 (CORUM) [PMID 12777385]; RPS12 (CORUM) [PMID 12777385]; RPS13 (CORUM) [PMID 12777385]; RPS14 (CORUM) [PMID 12777385]; RPS15 (CORUM) [PMID 12777385]; RPS15A (CORUM) [PMID 12777385]; RPS16 (CORUM) [PMID 12777385]; RPS17 (CORUM) [PMID 12777385]; RPS18 (CORUM) [PMID 12777385]; RPS2 (CORUM) [PMID 12777385]; RPS23 (CORUM) [PMID 12777385]; RPS24 (CORUM) [PMID 12777385]; RPS29 (CORUM) [PMID 12777385]; RPS3A (CORUM) [PMID 12777385]; RPS6 (CORUM) [PMID 12777385]; RPS7 (CORUM) [PMID 12777385].
EEF1A1 is in a complex with RPS8 (CORUM) [PMID 12777385]; RPS9 (CORUM) [PMID 12777385]; RSL1D1 (CORUM) [PMID 12777385]; SCYL2 (CORUM) [PMID 12777385]; SFPQ (CORUM) [PMID 12840015]; SLC25A5 (CORUM) [PMID 12777385]; SNRNP200 (CORUM) [PMID 12840015]; SNU13 (CORUM) [PMID 12777385]; SNW1 (CORUM) [PMID 12840015]; SRP14 (CORUM) [PMID 12777385]; SRPK1 (CORUM) [PMID 12777385]; TCOF1 (CORUM) [PMID 12777385]; TOP1 (CORUM) [PMID 12777385]; TUBA1A (CORUM) [PMID 12777385]; TUBB (CORUM) [PMID 12840015]; TUBB1 (CORUM) [PMID 12777385]; TUFM (CORUM) [PMID 12777385]; U2AF1 (CORUM) [PMID 12777385]; U2AF2 (CORUM) [PMID 12777385]; UBR5 (CORUM) [PMID 12840015]; YBX1 (CORUM) [PMID 12777385].